Organism: Mus musculus
Source: TransmiR v3, ChIP-seq

Level 1: binding at a predicted promoter (62):
mmu-mir-7675, mmu-mir-3089, mmu-mir-6898, mmu-mir-5104, mmu-mir-3062, mmu-mir-5113, mmu-mir-1231, mmu-mir-5100, mmu-mir-3092, mmu-mir-7653, mmu-mir-22, mmu-mir-7663, mmu-mir-3073b, mmu-mir-12189, mmu-mir-1903, mmu-mir-146b, mmu-mir-3968, mmu-mir-7235, mmu-mir-6921, mmu-mir-7052, mmu-mir-7650, mmu-mir-215, mmu-mir-6991, mmu-let-7g, mmu-mir-3078,
mmu-mir-6957, mmu-mir-194-1, mmu-mir-5118, mmu-mir-7020, mmu-mir-3969, mmu-mir-7013, mmu-mir-7085, mmu-mir-3076, mmu-mir-6998, mmu-mir-6935, mmu-mir-365-2, mmu-mir-101c, mmu-mir-326, mmu-mir-7212, mmu-mir-107, mmu-mir-6236, mmu-mir-6986, mmu-mir-124-1, mmu-mir-1968, mmu-mir-26b, mmu-mir-193a, mmu-mir-5124a, mmu-mir-688, mmu-mir-6922, mmu-mir-7671,
mmu-mir-8096, mmu-mir-1982, mmu-mir-6397, mmu-mir-7030, mmu-mir-126b, mmu-mir-7023, mmu-mir-12182, mmu-mir-7219, mmu-mir-3102, mmu-mir-7072, mmu-mir-6977, mmu-mir-1948

Level 2: binding at a promoter supported by high-throughput data (27):
mmu-mir-124-3, mmu-mir-1291, mmu-mir-1894, mmu-mir-1960, mmu-mir-2139, mmu-mir-3082, mmu-mir-3094, mmu-mir-3098, mmu-mir-30c-1, mmu-mir-30d, mmu-mir-30e, mmu-mir-345, mmu-mir-6371, mmu-mir-677, mmu-mir-6900, mmu-mir-6905, mmu-mir-6910, mmu-mir-6911, mmu-mir-6930, mmu-mir-6975, mmu-mir-6978, mmu-mir-6990, mmu-mir-7001, mmu-mir-7015, mmu-mir-7034,
mmu-mir-7668, mmu-mir-8094

Transcription factor: Esrra (estrogen related receptor, alpha)
